berry
Homo sapiens, Harmonizome dataset TISSUES Text-mining Tissue Protein Expression Evidence Scores

A simple fruit (as a currant, grape, tomato, or banana) with a pulpy or fleshy pericarp. (BRENDA Tissue and Enzyme Source Ontology, BTO_0000119)

Set type: tissue
Association: protein-tissue associations from automated text-mining of biomedical literature
Measurement: association by text-mining

Genes (173):
RBBP9, MYB, NUDT3, VAT1, TAS2R38, RAPGEF1, DPEP1, NMRK2, PRR7, ME1, ME3, SRMS, PTGS2, ASB14, SLC22A9, SLC22A11, BRIX1, ME2, GANAB, BBS2, PPME1, UCHL3, RAB37, MGAM, TUFM,
PEF1, SIRT3, GANC, INS, SIRT5, SIRT7, CCND1, SEPTIN4, PIGY, RB1, PRAMEF12, SIRT4, AP1M1, FBRS, CST2, BAX, CBS, MAPK6, CACNB4, CAT, AKT1, HSD17B7, STPG1, CYP1A1, SIRT6,
NDUFA9, SOD2, CNTN4, BIRC5, HCAR1, HBG1, AGK, HLA-DQB1, SIRT1, GPX5, CABP1, PPA1, GPX4, ANXA8, GPX1, RPS16, LEO1, ADH6, ANGPTL7, PGM2, STIL, CRP, DECR1, FCF1, HLA-DQB3,
MAGEE1, RHAG, STAB2, CASP3, SIRT2, SUB1, CST4, TP53, GIN1, ALDH18A1, COLQ, CYB5A, FUCA1, ANXA5, RPL22, PARP1, RBX1, UBE2H, ALB, TNF, PCK2, GLA, SCGB2A2, JUN, BAG1,
PCK1, USH1C, ZC3H12D, ADH7, ALOX5, LITAF, GAA, PANK2, NR2F1, TLE1, PRKCSH, PON3, VEGFA, MRC1, MMP9, TADA3, HTR3A, PTOV1, CDK2, BCL2L1, TFDP3, TIRAP, RPS6KB1, AAAS, DYNLRB1,
FOXF1, ZNF44, APAF1, XIAP, FLAD1, SNORA29, PSMB10, KLHL2, CLTC, PLCB1, GML, HCAR2, EIF2AK3, CHMP2A, UGT1A6, NFKBIA, CAND2, MATN1, ABCB6, P4HTM, CYP2C19, KNTC1, STAT3, LOXL1, IRF5,
NOVA2, ADH4, NOX4, SLC35A2, PGAM2, OR4F29, PON1, CCNA1, ERCC5, AGA, CYP1B1, MMP2, AHR, PON2, GALR1, NFE2L2, CYP4V2, PGAM1, STX8, CDK4, CADM1, CYP2C9, BPGM
